Organism: Mus musculus
Source: Gene Ontology annotations
Aspect: biological process
Evidence codes: IEA electronic annotation

Genes annotated directly: involved in, IEA (13):
Ass1, Cad, Myd88, Grin2a, Adamts13, Adipor2, Grin1, Rrm2b, Cps1, Itga2, Cdk1, Hnmt, Kcnc1

Further genes annotated to more specific terms (42):
- Adora2a (adenosine A2a receptor)
- Adra1b (adrenergic receptor, alpha 1b)
- Asic1 (acid-sensing ion channel 1)
- Atp1a3 (ATPase, Na+/K+ transporting, alpha 3 polypeptide)
- Calm1 (calmodulin 1)
- Calm2 (calmodulin 2)
- Calm3 (calmodulin 3)
- Comt (catechol-O-methyltransferase)
- Cxcl2 (C-X-C motif chemokine ligand 2)
- Dbh (dopamine beta hydroxylase)
- Drd1 (dopamine receptor D1)
- Drd2 (dopamine receptor D2)
- Drd3 (dopamine receptor D3)
- Drd4 (dopamine receptor D4)
- Drd5 (dopamine receptor D5)
- Edn1 (endothelin 1)
- Ednra (endothelin receptor type A)
- Fosb (Fos B proto-oncogene, AP-1 transcription factor subunit)
- Gldc (glycine decarboxylase)
- Gnal (guanine nucleotide binding protein, alpha stimulating, olfactory type)
- Gsk3b (glycogen synthase kinase 3 beta)
- Hdac1 (histone deacetylase 1)
- Hprt1 (hypoxanthine phosphoribosyltransferase 1)
- Htr2b (5-hydroxytryptamine (serotonin) receptor 2B)
- Il6 (interleukin 6)
- Nr4a1 (nuclear receptor subfamily 4, group A, member 1)
- Nr4a2 (nuclear receptor subfamily 4, group A, member 2)
- Oxt (oxytocin)
- Oxtr (oxytocin receptor)
- Pde1b (phosphodiesterase 1B, Ca2+-calmodulin dependent)
- Pitx3 (paired-like homeodomain transcription factor 3)
- Ppp1r1b (protein phosphatase 1, regulatory inhibitor subunit 1B)
- Ppp1r9b (protein phosphatase 1, regulatory subunit 9B)
- Ranbp2 (RAN binding protein 2)
- Rgs17 (regulator of G-protein signaling 17)
- Rgs2 (regulator of G-protein signaling 2)
- Rgs9 (regulator of G-protein signaling 9)
- Sigmar1 (sigma non-opioid intracellular receptor 1)
- Slc18a2 (solute carrier family 18 (vesicular monoamine), member 2)
- Slc1a1 (solute carrier family 1 (neuronal/epithelial high affinity glutamate transporter, system Xag), member 1)
- Sod1 (superoxide dismutase 1, soluble)
- Uros (uroporphyrinogen III synthase)

GO term: response to amine
Any process that results in a change in state or activity of a cell or an organism (in terms of movement, secretion, enzyme production, gene expression, etc.) as a result of an amine stimulus. An amine is a compound formally derived from ammonia by replacing one, two or three hydrogen atoms by hydrocarbyl groups.
Identifier: GO:0014075
Synonyms: response to amine stimulus
Parent terms: is a response to nitrogen compound
Child terms with annotated genes: response to amphetamine (37); response to methylamine (1); cellular response to amine stimulus (3); response to methamphetamine hydrochloride (4)
